Set: SEVERE GLOBAL DEVELOPMENTAL DELAY
Species: Homo sapiens
Database: Enrichr library ClinVar 2025
Set type: genes associated with a disease
Resource: https://www.ncbi.nlm.nih.gov/clinvar/

Genes (9):
ADSL, GRIK5, MECP2, POLR2A, POMT1, SCO2, TAF8, TALDO1, TBR1
